Pathway: hypertension pathway
Species: Rattus norvegicus
Database: Rat Genome Database Pathway Ontology annotations
Description: Hypertension, high arterial blood pressure: various criteria for its threshold have been suggested, ranging from 140 mm Hg systolic and 90 mm Hg diastolic to as high as 200 mm Hg systolic and 110 mm Hg diastolic. Hypertension may have no known cause (essential or idiopathic h.) or be associated with other primary diseases (secondary h.).
Identifier: PW:0000021
Parent terms: is a cardiovascular system disease pathway
Evidence codes: IDA direct assay; IMP mutant phenotype

Genes annotated directly (4):
- Hmox1 (heme oxygenase 1): IMP PMID:16830363
- Sod1 (superoxide dismutase 1): IDA PMID:16716903
- Lox (lysyl oxidase): IDA PMID:24127
- Sod2 (superoxide dismutase 2): IDA PMID:16716903
